Compound: ANANDAMIDE
Species: Homo sapiens
Database: Probes & Drugs

Targets (4):
- CNR1 (cannabinoid receptor 1): biochemical pActivity 7.96
- CNR2 (cannabinoid receptor 2): biochemical pActivity 6.56
- FABP1 (fatty acid binding protein 1): biochemical pActivity 6.95
- TRPV1 (transient receptor potential cation channel subfamily V member 1): biochemical pActivity 6.7
